# mitochondrial ribonuclease P complex

Organism: Drosophila melanogaster
Source: Gene Ontology annotations
Aspect: cellular component
Evidence codes: IBA biological aspect of ancestor; IDA direct assay; NAS non-traceable author statement

A ribonuclease P complex located in the mitochondrion of a eukaryotic cell, where it catalyzes the 5' endonucleolytic cleavage of precursor tRNAs to yield mature tRNAs. The subunit composition of mitochondrial ribonuclease P complexes varies between species. The complex contains a single RNA molecule and a single protein molecule in yeast (PMID:12045094), but comprises three proteins and lacks an RNA component in humans.

Genes annotated directly (3):
- rswl (roswell): part of, IDA PMID:27131785; NAS PMID:27131785
- scu (scully): part of, IDA PMID:27131785; NAS PMID:27131785
- mldr (mulder): part of, IDA PMID:27131785; NAS PMID:27131785; IBA

Identifier: GO:0030678
Synonyms: mitochondrial RNase P complex
Parent terms: is a ribonuclease P complex; is a mitochondrial protein-containing complex
